TG(20:3n6/18:2(9Z,12Z)/22:2(13Z,16Z))
Homo sapiens, Harmonizome dataset HMDB Metabolites of Enzymes

Link: http://www.hmdb.ca/metabolites/HMDB53835
Set type: metabolite
Association: protein-metabolite associations by manual literature curation
Measurement: association by literature curation

Genes (34):
- APOA4 (apolipoprotein A4)
- DGAT2 (diacylglycerol O-acyltransferase 2)
- PNLIPRP1 (pancreatic lipase related protein 1)
- APOA5 (apolipoprotein A5)
- LPL (lipoprotein lipase)
- LIPC (lipase C, hepatic type)
- MTTP (microsomal triglyceride transfer protein)
- CES1 (carboxylesterase 1)
- PNPLA3 (patatin like domain 3, 1-acylglycerol-3-phosphate O-acyltransferase)
- DGAT1 (diacylglycerol O-acyltransferase 1)
- LIPG (lipase G, endothelial type)
- CPT2 (carnitine palmitoyltransferase 2)
- LIPA (lipase A, lysosomal acid type)
- PNPLA4 (patatin like domain 4, phospholipase and triacylglycerol lipase)
- P4HB (prolyl 4-hydroxylase subunit beta)
- CETP (cholesteryl ester transfer protein)
- MOGAT1 (monoacylglycerol O-acyltransferase 1)
- MGLL (monoglyceride lipase)
- APOB (apolipoprotein B)
- CD36 (CD36 molecule (CD36 blood group))
- CPT1A (carnitine palmitoyltransferase 1A)
- APOE (apolipoprotein E)
- LIPE (lipase E, hormone sensitive type)
- PLB1 (phospholipase B1)
- APOA1 (apolipoprotein A1)
- PNLIP (pancreatic lipase)
- SLC27A1 (solute carrier family 27 member 1)
- APOC3 (apolipoprotein C3)
- LIPF (lipase F, gastric type)
- PNLIPRP2 (pancreatic lipase related protein 2 (gene/pseudogene))
- CEL (carboxyl ester lipase)
- MOGAT2 (monoacylglycerol O-acyltransferase 2)
- CPT1B (carnitine palmitoyltransferase 1B)
- MOGAT3 (monoacylglycerol O-acyltransferase 3)
